Organism: Homo sapiens
Source: Enrichr library Rummagene transcription factors
Set type: gene sets mined from supplementary tables of open-access papers
Resource: https://rummagene.com/

Genes (409):
ABT1, ACADVL, ACIN1, ADIPOR1, AGPAT1, AHDC1, ALDH1B1, ALDOA, AMDHD2, ANKRD65, ANP32A, ANP32CP, AP5S1, ARL4D, ASPHD1, ATN1, ATOH8, ATP5F1B, ATP5F1D, ATP6V0C, ATP6V1G2, BAG6, BAZ2A, BCAR1, BCAT2,
BCL2L1, BCL2L2, BCL7A, BCOR, BICRA, BLOC1S1, BLTP2, BRSK1, BSCL2, BTG2, CA11, CABP7, CALM1, CALR, CBFA2T2, CCDC106, CCDC167, CCNF, CCNL2, CDC25B, CDCA3, CDK5RAP3, CDKN1B, CDKN2C, CENPB,
CEP41, CERKL, CFL1, CFL2, CHD2, CHD3, CHD4, CHMP2A, CHTOP, CIC, CIRBP, CLIC1, CLSTN1, COPA, COPS7A, COPS7B, CORO2B, CRABP2, CREB3L4, CRTC2, CSNK2B, CTDNEP1, CTNNA1, CTPS1, CUEDC1,
CXXC5, CYB5D1, CYB5R1, CYTH2, DBP, DCAKD, DDIT3, DDX39B, DDX55, DEDD2, DENND4B, DHPS, DHRS13, DHX8, DLG4, DLGAP4, DNAJB2, DNASE2, DNPEP, DOC2A, DSN1, DUSP16, DVL2, E2F1, E2F3,
ECI1, EDN2, EFNB3, EFTUD2, EIF4A1, EIF5A, EIF5AL1, ELAVL4, ELP5, EMG1, ENO1, ENO2, EPN1, ERF, FAF1, FAM174C, FARSA, FAU, FBRS, FIZ1, FLOT2, FNDC5, FOXG1, FOXO6, FRMD8,
FRMD8P1, FTL, FXR2, GABARAP, GADD45GIP1, GATAD2B, GET3, GGCX, GLCE, GMPPA, GPANK1, GPR162, GPRC5C, GPS2, GRWD1, GSE1, GSK3A, GSTZ1, H2BC13, H2BC5, H4C1, H4C11, H4C12, H4C13, H4C14,
H4C15, H4C16, H4C2, H4C3, H4C4, H4C5, H4C6, H4C8, H4C9, HDGF, HEXIM1, HIRIP3, HM13, HNRNPUL2, HOOK2, HOXB2, HOXB7, HPCA, HSD17B8, HSPA1A, HSPA1B, HSPBP1, ID1, ID3, IER2,
IGF2BP3, IGFBPL1, IGSF8, ILF2, ING4, INHBE, INO80E, INSM1, IRF2BP2, IRF2BPL, ISG20L2, ISOC2, ITGA7, JMJD6, JTB, JUNB, KCTD13, KCTD2, KDELR1, KDM6B, KIF22, KLF13, KLF16, KMT2E, KMT5C,
KPTN, LENG8, LMNA, LSM2, LTBP3, LURAP1L, MAML3, MAST1, MAT2A, MATR3, MAVS, MAZ, MBD6, MCM2, MDGA1, MED31, MEF2D, MEGF8, METTL23, METTL25B, MFSD11, MGLL, MIDN, MLF2, MLLT10,
MLST8, MPDU1, MPHOSPH9, MRPL20, MRPL24, MRPL49, MRPS23, MTA2, MTCL2, MTRFR, MUS81, MVP, MYT1L, NAA20, NAA38, NAB2, NACC1, NAPA, NAT14, NAV1, NCOR2, NCSTN, NECAB3, NEMP1, NEU1,
NEURL4, NEUROD1, NFIA, NFIB, NFIX, NFKBIL1, NHLH1, NOP53, NRXN1, NUCLEOLIN, NXPH4, P3H3, PAGR1, PANK2, PBX2, PCMTD1, PDE1C, PDE6D, PDPK1, PDPK2P, PDRG1, PGP, PHB2, PHC2, PHF12,
PHF23, PLCD3, POLR2A, POMT2, PPP1R12C, PPP1R17, PPP1R3E, PPP4C, PRCC, PRDX2, PRR14, PSMB5, PSMD9, PTMA, PTMS, R3HDM2, RAB26, RAB34, RAD23A, RAI1, RASD1, RERE, REXO1, RGS16, RING1,
RNASEH2A, RNASEK, RNF11, RNF181, RNF5, RPL18, RPL23A, RPL28, RPL38, RPS27, RPS5, RTBDN, RTN4, RXRB, S100A13, S100A2, S100A4, S100A6, S100PBP, SCMH1, SCOC, SCRN2, SDF2, SEC14L1, SEC61A1,
SEZ6L2, SH2D2A, SHMT2, SLC27A5, SLC29A4, SLC39A1, SLC39A7, SLC3A2, SNX11, SOX4, SPEG, SPEN, SPHK2, SPSB2, SREBF1, SRSF1, SRSF2, SSBP3, ST18, STK16, STX5, SUPT6H, SUSD6, SYNGR4, SYT7,
TARBP1, TBC1D10B, TBC1D24, TEDC2, TGOLN2, THTPA, TLCD1, TLCD3B, TM7SF2, TMEM120B, TMEM145, TMEM179B, TMEM219, TMEM223, TNPO2, TNRC18, TOMM20, TP53, TP53I11, TPI1, TPM3, TPX2, TRA2A, TRAF4, TRAF7,
TRIM28, TRIO, TRIR, TRMT1, TSPAN9, TTC9C, TTYH2, TUBA4A, TUT1, U2AF2, UBC, UBE2M, UBE2S, UQCC3, UQCR10, USP39, USP5, VAMP2, VARS1, VEZF1, VWA1, WASF2, WDR74, WRAP53, XKR7,
YARS1, YPEL3, ZBTB18, ZBTB45, ZMAT5, ZMYND8, ZNF48, ZNF580, ZNF768

Set: PMC8384902-mmc2.xlsx-4 NEUROD1 High subtype-Gene Symbol NEUROD1
Study: PMC8384902
